polycystic liver disease 1
Homo sapiens, Alliance of Genome Resources disease annotations

A polycystic disease characterized by the presence of multiple liver cysts of biliary epithelial origin that has material basis in heterozygous mutation in the PRKCSH gene on chromosome 19p13.

Identifier: DOID:0060980
Synonyms: Isolated autosomal dominant polycystic liver disease; Isolated polycystic liver disease; PCLD1; polycystic liver disease 1 with or without kidney cysts; PRKCSH-RELATED CONDITION
Parent terms: is a polycystic liver disease
Evidence codes: IAGP association of genotype and phenotype; IEA electronic annotation; IEP expression pattern

Associated genes (3):
- HDAC6 (histone deacetylase 6): marker, IEP PMID:24434010 | marker via orthology, IEA based on Hdac6 (Rno)
- LRP5 (LDL receptor related protein 5): implicated via orthology, IEA based on Lrp5 (Rno) | implicated, IAGP PMID:24706814
- PRKCSH (PRKCSH beta subunit of glucosidase II): implicated, IAGP PMID:15057895; IAGP
